# ZIC3 (Zic family zinc finger 3)

Organism: Homo sapiens
Source: ChEA3 tissue library, retina
Content: genes co-expressed with the factor in samples of this tissue

Co-expressed genes (300):
SLC7A3, ZNF711, YPEL1, NUDT11, DPY19L3, ZNF738, ZMAT1, ARK2C, MBTD1, LUC7L3, GOLGA6L9, HNRNPA3, MSL1, DACH2, WSB1, DNMT3B, PCDH19, HNRNPDL, RBMX, ADAMTS18, SMARCE1, HNRNPA1, HNRNPA2B1, PAXBP1, CDH20,
CD24, TMSB15A, KIAA0408, KLHL14, NOVA2, DDX17, ZIC2, MEX3A, TMEM121B, OLIG2, SRSF6, H3-3A, ARGLU1, BNIP3P9, NREP, ZIK1, SEZ6L, MAGEA8, CLK1, ZCCHC18, TEKT1, NXF2B, EIF4G2, SRSF5, FNBP1L,
WASF1, HNRNPK, GTF2IP4, SOX2, STMN1, ZNF776, PNISR, MAGEE2, TIA1, HMGN2P15, ZNF154, ZIC5, RP11-242D8.2, CARD8, VANGL2, SPIN3, GABPB1, VASH2, GPR173, POGZ, WDR48, ZNF117, TARDBP, TRA2A, SRSF11,
INSM1, GTF2IP1, ZNF528, TEX14BP, DACH1, SMIM17, RIBC2, TTC14, ZNF781, MYEF2, MSANTD3-TMEFF1, RP5-981L23.2, ZNF664, CBLN2, ZNF550, TCP11X2, DMTF1, DCX, WDR19, ZNF22, ZNF532, ZNF300, H2BW2, MTCYBP21, GNG2,
C2CD5, HNRNPH3, PTMA, USP43, UBXN7, TMSB15B, RBM25, DCAF7, RBM8A, PHC1, KIF5C, SESTD1, SLC25A36, ZNF397, RNF38, PAX6, ZC2HC1A, TTLL9, DDX39B, STX16-NPEPL1, NASP, RP11-266L9.6, CBX1, TMTC4, LUC7L,
ZNF84, PAFAH1B1, PNN, CD200, ASXL3, PKIA, MTMR4, TSLIG3B, RPAIN, TOX, SPIN1, SCML2P2, CGGBP1, RRN3P1, ONECUT2, ZKSCAN2, RBM17, THOC1, ATAT1, ZNF551, CTD-3018O17.5, HMGB3, HNRNPD, NXF4, PBX2,
MUM1, DLG3, NUP62CL, CECR2, INTS6L, TMTC2, FUS, NES, PTPRO, PAK5, DRP2, ZNF558, RAB11FIP1P1, MSI2, SHD, ZNF627, MTND6P21, RIMKLB, TSTD2, ZNF266, ARMCX4, CNOT6, CTD-2542C24.3, NCAN, HNRNPH1,
RBPJ, RP11-57G22.1, CPSF7, DYNC1I2, PHF10, CTPS2, SORCS1, SEPTIN3, LRRN3, CCDC14, KIAA0753, TP53BP1, MAPK8, SFPQ, RBM5, XPR1, SENP7, FGFBP3, NCBP3, DTX4, OGT, EFNB2, DNAAF9, RTL5, MAGOH2P,
NEXMIF, VSTM2B, TMEM169, TCEAL7, UBTD2, RP11-420K14.3, CUX2, ZNF559, TRIM24, MLLT11, UPF3A, C14orf39, CCP110, OFD1, HNRNPA0, MEAF6, CCDC34, CENPVL1, RP11-141O19.1, MAT2A, HMGB1, SHISA7, GRIA2, DCTN4, RNPC3,
KLHL7, CELF2, NCAM1, FOXN4, ZSCAN9, MMD, RSRC2, TRAPPC13P1, MAP3K7, HNRNPUL2, AIF1L, PARP6, RBM4B, SS18L1, PAK3, GPM6A, RBM39, IRS4, RIMS3, DCC, ULK2, PLP1, RPL22, CCNA1, FAM76B,
ZC3H13, CNR1, TMEM35A, POLI, ZNF662, CALM2, ZNF521, ZSCAN29, CXCR4, KMT5B, ZNF337, RP4-669P10.19, ZNF833P, ZCCHC12, TCF12, CCDC39, SF3B1, RBM41, CEP95, CACNG4, NHS, RAB2B, SUPT20H, MTCL2, MOB3B,
ZNF606, CASC3, ZNF211, RND2, LGR5, MTERF2, LTN1, TRIM71, NWD2, ERV3-1, PRPF39, CDK5R1, DNAI2, NALF2, ZRANB2, RAD21, ZNF146, RBFOX2, KIDINS220, OGA, HTATSF1, DNALI1, GSK3B, ABAT, RP11-258C19.4
